# Isotretinoin

Organism: Homo sapiens
Source: DSigDB
Evidence: PubChem bioassay activity

Targets (15):
- TDP1 (tyrosyl-DNA phosphodiesterase 1): Potency 23.1093 uM
- CFTR (CF transmembrane conductance regulator): IC50_CF 0.64 uM
- PLA2G7 (phospholipase A2 group VII)
- ABCB1 (ATP binding cassette subfamily B member 1)
- PPARG (peroxisome proliferator activated receptor gamma): Ratio Potency (uM) 0.334583 uM
- MDM4 (MDM4 regulator of p53)
- NR5A1 (nuclear receptor subfamily 5 group A member 1)
- AR (androgen receptor): Potency 48.7059 uM
- VDR (vitamin D receptor): Potency 50.1187 uM
- NR0B1 (nuclear receptor subfamily 0 group B member 1)
- THRB (thyroid hormone receptor beta): Potency 22.3872 uM; Potency 28.1838 uM
- MDM2 (MDM2 proto-oncogene)
- NR1H4 (nuclear receptor subfamily 1 group H member 4): Potency 49.11 uM; Ratio Potency (uM) 49.11 uM
- KCNK9 (potassium two pore domain channel subfamily K member 9)
- ESR1 (estrogen receptor 1): ER Potency (uM) 0.0434092 uM; Potency 0.2441 uM
